Organism: Danio rerio
Source: Alliance of Genome Resources disease annotations
Evidence codes: IEA electronic annotation

Associated genes (4):
- foxh1 (forkhead box H1): implicated via orthology, IEA based on Foxh1 (Mmu)
- prrx1a (paired related homeobox 1a): implicated via orthology, IEA based on PRRX1 (Hsa)
- prrx1b (paired related homeobox 1b): implicated via orthology, IEA based on PRRX1 (Hsa)
- trappc10 (trafficking protein particle complex subunit 10): implicated via orthology, IEA based on Trappc10 (Mmu)

Disease: agnathia-otocephaly complex
A physical disorder characterized by mandibular hypoplasia or agnathia, ventromedial auricular malposition (melotia) and/or auricular fusion (synotia), and microstomia with oroglossal hypoplasia or aglossia. Holoprosencephaly is the most commonly identified association, but skeletal, genitourinary and cardiovascular anomalies and situs inversus have been reported.
Identifier: DOID:0060341
Synonyms: agnathia-holoprosencephaly; agnathia-holoprosencephaly-situs inversus syndrome; AGOTC; dysgnathia complex; dysgnathia complex, agnathia-holoprosencephaly; otocephaly
Parent terms: is a physical disorder; is a holoprosencephaly; is a Jaw Abnormalities
